Set: hyperresponsive
Species: Homo sapiens
Database: Harmonizome dataset GeneRIF Biological Term Annotations
Description: increased reaction to touch (Mammalian Phenotype Ontology, MP_0001400)
Set type: biological term
Association: gene-biological term associations from literature-supported statements describing functions of genes
Measurement: association by literature curation

Genes (9):
- CD19 (CD19 molecule)
- CYLD (CYLD lysine 63 deubiquitinase)
- IFNG (interferon gamma)
- IL18R1 (interleukin 18 receptor 1)
- IL6 (interleukin 6)
- SOCS1 (suppressor of cytokine signaling 1)
- SOCS3 (suppressor of cytokine signaling 3)
- TGFB1 (transforming growth factor beta 1)
- TNFAIP3 (TNF alpha induced protein 3)
